resistance to chemicals: decreased (curcumin | hydroxyurea)
Saccharomyces cerevisiae S288C, Saccharomyces Genome Database phenotype annotations

Parent terms: is a resistance to chemicals: decreased

Genes whose perturbation gives this phenotype (5):
- GCN5 (histone acetyltransferase GCN5): null, classical genetics, The combination of HU and curcumin has a synergistic effect compared to either chemical alone PMID:26218133
- HDA1 (histone deacetylase HDA1): null, classical genetics, The presence of HU intensifies the effect of curcumin, even though 100 mM MMS alone has no effect PMID:26218133
- RPD3 (histone deacetylase RPD3): null, classical genetics, The combination of HU and curcumin has a synergistic effect compared to either chemical alone PMID:26218133
- RTT109 (H3 histone acetyltransferase RTT109): null, classical genetics, The combination of HU and curcumin has a synergistic effect compared to either chemical alone PMID:26218133
- SIR2 (NAD-dependent histone deacetylase SIR2): null, classical genetics, The combination of HU and curcumin has a synergistic effect compared to either chemical alone PMID:26218133
